Organism: Homo sapiens
Source: Enrichr library Rummagene transcription factors
Set type: gene sets mined from supplementary tables of open-access papers
Resource: https://rummagene.com/

Genes (13):
SMOX SMS AZIN1 OAZ3 SRM PAOX SAT1 OAZ2 ODC1 OAZ1 AMD1 MAT2B MAT2A

Gene list: PMC6294258-41467 2018 7232 MOESM12 ESM.xlsx-Sheet1-PRAD Polyamine MR Correlations NR3C2
Study: PMC6294258
